regulation of locomotor rhythm
Rattus norvegicus, Gene Ontology annotations

Any process that modulates the frequency, rate or extent of locomotor rhythm.

Identifier: GO:1904059
Parent terms: is a regulation of circadian rhythm; is a regulation of behavior
Regulates: regulates locomotor rhythm
Child terms with annotated genes: negative regulation of locomotor rhythm (1)
Aspect: biological process
Evidence codes: IMP mutant phenotype; ISO sequence orthology; ISS sequence or structural similarity

Genes annotated directly (3):
- Mtor (mechanistic target of rapamycin kinase): involved in, ISS; ISO
- Oprl1 (opioid related nociceptin receptor 1): involved in, IMP PMID:16310969
- Zfhx3 (zinc finger homeobox 3): involved in, ISO

Further genes annotated to more specific terms (1):
- Lepr (leptin receptor)
